Compound: SC 56631
Species: Homo sapiens
Database: Probes & Drugs

Targets (6):
- ITGA2B (integrin subunit alpha 2b): biochemical pActivity 8.05
- ITGA5 (integrin subunit alpha 5): cellular pActivity 4.16
- ITGAV (integrin subunit alpha V): biochemical pActivity 8.0; cellular pActivity 6.92
- ITGB1 (integrin subunit beta 1): cellular pActivity 4.16
- ITGB3 (integrin subunit beta 3): biochemical pActivity 8.05
- ITGB5 (integrin subunit beta 5): cellular pActivity 7.64
